Organism: Macaca mulatta
Source: Gene Ontology annotations
Aspect: molecular function
Evidence codes: IBA biological aspect of ancestor; IEA electronic annotation

Genes annotated directly (1):
- UROD: enables, IBA; IEA

GO term: uroporphyrinogen decarboxylase activity
Catalysis of the reaction: uroporphyrinogen-III = coproporphyrinogen + 4 CO2.
Identifier: GO:0004853
Parent terms: is a carboxy-lyase activity
